Organism: Danio rerio
Source: ZFIN single-gene phenotypes, by affected structure or process
Aspect: biological process

Genes whose perturbation gives this phenotype (1):
- nansa (N-acetylneuraminic acid synthase a): (disrupted) WT + MO1-nansa ZDB-PUB-160524-3

Further genes annotated to more specific terms (107):
- kdm6a (lysine demethylase 6A)
- wnt4 (wingless-type MMTV integration site family, member 4)
- tinagl1 (tubulointerstitial nephritis antigen-like 1)
- nectin1a (nectin cell adhesion molecule 1a)
- mir27a (microRNA 27a)
- mab21l2 (mab-21-like 2)
- thap11 (THAP domain containing 11)
- rpl13 (ribosomal protein L13)
- cyp26b1 (cytochrome P450 family 26 subfamily B member 1)
- pknox1.2 (pbx/knotted 1 homeobox 1.2)
- colec11 (collectin subfamily member 11)
- chd7 (chromodomain helicase DNA binding protein 7)
- ntn1a (netrin 1a)
- dnmt1 (DNA methyltransferase 1)
- tmem165 (transmembrane protein 165)
- selenoh (selenoprotein H)
- disc1 (DISC1 scaffold protein)
- sec24d (SEC24 homolog D, COPII coat complex component)
- zic2a (zic family member 2 (odd-paired homolog, Drosophila), a)
- nek1 (NIMA-related kinase 1)
- plcb3 (phospholipase C, beta 3 (phosphatidylinositol-specific))
- wnt9a (wingless-type MMTV integration site family, member 9A)
- ip6k2a (inositol hexakisphosphate kinase 2a)
- bmp3 (bone morphogenetic protein 3)
- smchd1 (structural maintenance of chromosomes flexible hinge domain containing 1)
- wdr43 (WD repeat domain 43)
- polr1a (RNA polymerase I subunit A)
- eftud2 (elongation factor Tu GTP binding domain containing 2)
- bptf (bromodomain PHD finger transcription factor)
- fryl (FRY like transcription coactivator)
- disp1 (dispatched RND transporter family member 1)
- kmt2d (lysine methyltransferase 2D)
- foxi1 (forkhead box i1)
- snord118a
- msx1a (muscle segment homeobox 1a)
- sox32 (SRY-box transcription factor 32)
- boc (BOC cell adhesion associated, oncogene regulated)
- kat6a (lysine acetyltransferase 6A)
- rnf2 (ring finger protein 2)
- wnt5b (wingless-type MMTV integration site family, member 5b)
- bcl11ba (BCL11 transcription factor B a)
- pdgfra (platelet-derived growth factor receptor, alpha polypeptide)
- dlx4b (distal-less homeobox 4b)
- nkx3-2 (NK3 homeobox 2)
- sec13 (SEC13 homolog, nuclear pore and COPII coat complex component)
- lrp4 (low density lipoprotein receptor-related protein 4)
- htt (huntingtin)
- c1ql4l (complement component 1, q subcomponent-like 4 like)
- nolc1 (nucleolar and coiled-body phosphoprotein 1)
- wnt11 (wingless-type MMTV integration site family, member 11)
- fzd8a (frizzled class receptor 8a)
- foxd3 (forkhead box D3)
- wnt3a (wingless-type MMTV integration site family, member 3A)
- hmgcs1 (3-hydroxy-3-methylglutaryl-CoA synthase 1 (soluble))
- barx1 (BARX homeobox 1)
- rbms3 (RNA binding motif, single stranded interacting protein)
- jag1b (jagged canonical Notch ligand 1b)
- pkd1a (polycystic kidney disease 1a)
- gle1 (GLE1 RNA export mediator)
- itga5 (integrin subunit alpha 5)
- auts2a (activator of transcription and developmental regulator AUTS2 a)
- bmp5 (bone morphogenetic protein 5)
- smad5 (SMAD family member 5)
- bcl9 (BCL9 transcription coactivator)
- lyset (lysosomal enzyme trafficking factor)
- dlx5a (distal-less homeobox 5a)
- phf8 (PHD finger protein 8)
- msx1b (muscle segment homeobox 1b)
- prdm1a (PR domain containing 1a, with ZNF domain)
- pls3 (plastin 3 (T isoform))
- ddb1 (damage specific DNA binding protein 1)
- tp73 (tumor protein p73)
- jag1a (jagged canonical Notch ligand 1a)
- chrna1 (cholinergic receptor nicotinic alpha 1 subunit)
- vgll2a (vestigial-like family member 2a)
- tfap2a (transcription factor AP-2 alpha)
- loxl3b (lysyl oxidase like 3b)
- foxg1a (forkhead box G1a)
- zic2b (zic family member 2 (odd-paired homolog, Drosophila) b)
- edn1 (endothelin 1)
- msx3 (muscle segment homeobox 3)
- dhrs9 (dehydrogenase/reductase 9)
- foxe1 (forkhead box E1)
- cnbpa (CCHC-type zinc finger, nucleic acid binding protein a)
- stxbp1a (syntaxin binding protein 1a)
- yap1 (Yes1 associated transcriptional regulator)
- dynlt2b (dynein light chain Tctex-type 2B)
- alx1 (ALX homeobox 1)
- mkxa (mohawk homeobox a)
- cpsf4 (cleavage and polyadenylation specific factor 4)
- crispld2 (cysteine rich secretory protein LCCL domain containing 2)
- masp1 (MBL associated serine protease 1)
- crip2 (cysteine rich protein 2)
- sox9a (SRY-box transcription factor 9a)
- ipmkb (inositol polyphosphate multikinase b)
- gata3 (GATA binding protein 3)
- kcnk5b (potassium two pore domain channel subfamily K member 5b)
- ccdc28b (coiled-coil domain containing 28B)
- dcaf7 (ddb1 and cul4 associated factor 7)
- caspa (caspase a)
- fzd6 (frizzled class receptor 6)
- lrp5 (low density lipoprotein receptor-related protein 5)
- wnt16 (wingless-type MMTV integration site family, member 16)
- gnptab (N-acetylglucosamine-1-phosphate transferase subunits alpha and beta)
- plod3 (procollagen-lysine, 2-oxoglutarate 5-dioxygenase 3)
- pcgf1 (polycomb group ring finger 1)
- wls (Wnt ligand secretion mediator)

Phenotype: embryonic skeletal system development
The process, occurring during the embryonic phase, whose specific outcome is the progression of the skeleton over time, from its formation to the mature structure.
Identifier: GO:0048706
Synonyms: embryonic skeletal development
Parent terms: is a skeletal system development; part of chordate embryonic development
Child terms with annotated genes: embryonic skeletal system morphogenesis (106); embryonic skeletal joint development (4)
